Organism: Homo sapiens
Source: Enrichr library Rummagene transcription factors
Set type: gene sets mined from supplementary tables of open-access papers
Resource: https://rummagene.com/

Genes (17):
LIPA, SORT1, ADH1C, LIPC, PPARG, LPIN3, PCSK9, PLTP, ADH1A, FADS1, ANGPTL3, APOC2, TNKS, ADH1B, FADS3, APOE, KPNB1

Set: PMC7606598-NIHMS1624889-supplement-1624889 Supp Tab1-10.xlsx-S8 MR-JTI-map To Well-Known Genes NR3C2
Study: PMC7606598
